Organism: Homo sapiens
Source: Harmonizome dataset DepMap CRISPR Gene Dependency
Set type: cell line
Association: gene-cell line associations by sensitivity of cell line to gene knockdown
Measurement: relative cell proliferation

Genes (259):
PGR, MMP8, TMEM123, ASGR1, CCDC89, CCDC81, MTRR, ANGPTL5, PEX2, ABCD4, MSANTD4, MMP27, IQGAP3, THAP7, PEX3, MMP20, CEP126, FOLR1, SLC7A6, MMP7, TRPC6, MTR, CALM2, NIBAN2, MMACHC,
CCDC83, RBM12B, SLC52A1, BIRC3, PRSS23, PEX5, FNDC3B, TP53BP2, ZFP3, CFAP300, GID8, OR1A2, ACOX1, RIC8A, HSD17B4, KRT18, RANBP9, ARHGAP29, ABCD1, TGIF1, MESD, PPFIA1, VWA3B, RPS6KB2, B3GNT2,
PTPRCAP, TNS3, NFE2L2, TBC1D22B, KBTBD3, CTRL, TFG, GALE, VPS8, TSPAN2, RASIP1, PEX10, MRGPRD, CDRT15L2, ERBB3, AP3B1, FCHO2, ARAP1, PEX19, MAPK14, ENPP5, CCDC144A, CHMP1A, TMEM126B, SLCO2B1,
ZNF697, BLOC1S1, PEX12, MCIDAS, PTH1R, PDLIM7, PEX26, PEX6, CRK, VPS39, UGDH, PEX14, CENPO, TGFBRAP1, SERPINH1, ADCY7, ZNF562, CENPQ, ME3, VAC14, IFNL2, KRT14, CORO1B, TEAD3, NHLH2,
KIF20B, LRRC32, PGP, RFPL3, JAK1, DCPS, GLS, DCAF11, PAK4, C2CD4A, TRAM2, SHCBP1L, XRRA1, RIMBP3, GNPNAT1, MFNG, SLC35A2, HIKESHI, OR1A1, SCP2, TMEM145, CAPRIN1, TBC1D28, STT3B, FAAH,
AASDHPPT, ALG6, PEX1, IQGAP1, PDZRN4, HDGF, PEX13, NUCB1, ZNF479, NEURL4, ALG8, UGP2, TMEM253, ZNF2, EIPR1, ITGB1, RAPGEF1, SFI1, MGAT1, STT3A, MAL, FKBPL, MUC5B, PEX16, PARD3,
PAAF1, KRT72, CMTM5, MPI, SLC6A8, GPR152, ERBB2, SLC25A35, CBLB, KLHL32, TSR3, ATG4C, EXTL3, GPR17, GAS2L1, KIFBP, SACK1B, CREBZF, G3BP1, FABP12, SUOX, SIDT1, AMMECR1L, CCL2, TAX1BP3,
IFNB1, PBRM1, MGAT4A, GYPC, SLC10A2, SPRING1, CENPP, VPS26A, EXT2, EXT1, WDR45B, USP44, WDR4, GRHL2, PCK2, PGM2L1, LRRC20, PMM2, SP1, DHX35, ACOT2, WFDC6, SMARCC2, FAM3A, SREBF1,
BRPF3, LIN54, AHDC1, EDF1, STARD10, PDE4A, PDIA3, G6PD, ELF3, RASAL3, GALNT13, OR2AT4, IPMK, ARF6, ABCD3, MDFI, UNC45A, TBC1D19, AAGAB, UXS1, GCAT, MRGPRF, MAEA, PPCS, ODR4,
CLEC2D, NTN3, SAMD4A, ENTPD6, USP6NL, VPS4A, C11orf24, HSP90AB1, WDCP, PIGR, C6orf132, SSH3, NKAPD1, DHODH, PPP6C, SDHA, STAT3, ZNF618, RMND5A, CAPZA1, RPIA, HSD3B2, SLC7A5, NFIC, YAP1,
FBXO34, FAM170B, TNFSF13, ATG16L2, KRABD5, SDC1, ZCCHC7, MTHFD1, LMNA

Set: SSP25
Intrahepatic Cholangiocarcinoma cell line (Cancer Dependency Map)
Link: https://depmap.org/portal/cell_line/ACH-001858
